microRNA set: TMX4
Species: Homo sapiens
Database: miEAA, miRTarBase mature

microRNAs (25):
hsa-miR-190a-3p, hsa-miR-197-3p, hsa-miR-20a-5p, hsa-miR-21-5p, hsa-miR-2276-5p, hsa-miR-26b-5p, hsa-miR-324-3p, hsa-miR-3682-5p, hsa-miR-4469, hsa-miR-4768-5p, hsa-miR-4778-3p, hsa-miR-500a-5p, hsa-miR-627-5p, hsa-miR-642a-5p, hsa-miR-6778-3p, hsa-miR-6809-3p, hsa-miR-6833-3p, hsa-miR-6849-3p, hsa-miR-6878-3p, hsa-miR-6892-3p, hsa-miR-8055, hsa-miR-8081, hsa-miR-877-3p, hsa-miR-924, hsa-miR-937-5p
